GO term: ATP-activated inward rectifier potassium channel activity
Species: Macaca mulatta
Database: Gene Ontology annotations
Description: Enables the transmembrane transfer of a potassium ion by an inwardly-rectifying voltage-gated channel, where the inward rectification is due to a voltage-dependent block of the channel pore by ATP. An inwardly rectifying current-voltage relation is one where at any given driving force the inward flow of K+ ions exceeds the outward flow for the opposite driving force.
Identifier: GO:0015272
Parent terms: is a inward rectifier potassium channel activity
Aspect: molecular function
Evidence codes: IEA electronic annotation

Genes annotated directly (2):
- KCNJ11 (potassium inwardly rectifying channel subfamily J member 11): enables, IEA
- KCNJ8 (potassium inwardly rectifying channel subfamily J member 8): enables, IEA
